Organism: Homo sapiens
Source: Enrichr library Rare Diseases AutoRIF Gene Lists
Set type: genes associated with a disease
Resource: https://amp.pharm.mssm.edu/geneshot/

Genes (173):
ABO, ABR, ACE, ACTN3, ADA, ADRB1, ADRB2, AFP, AGA, AGL, AHCY, AKT1, ALB, AMPD1, ANG, ANXA6, APOB, APOC2, APOE, APP, APRT, ATG7, ATP2A1, BAD, BECN1,
C2, C3, C6, CA2, CAD, CARM1, CD14, CD19, CD36, CD4, CEACAM5, CEL, CFTR, CGA, CIC, CRPPA, CXCL2, CYP2E1, DAG1, DBP, DMD, EMB, EPCAM, EPG5, EPM2A,
ETFDH, FBP1, FEV, FNDC5, FRY, FTCD, FUBP1, G6PC1, G6PC3, G6PD, GAA, GAL, GALC, GAN, GBA1, GBE1, GLA, GNMT, GPT, GYG1, GYG2, GYS1, GYS2, HBA1, HBD,
HCK, HGF, HIF1A, HP, HPRT1, ICAM1, IDUA, IGF1, IGF2, IGF2R, INS, IRS1, KDM1A, KIT, KLF4, LAMP2, LIF, LPA, LPL, M6PR, MAGEL2, MAK, MAL, MARCO, MARS1,
MFRP, MGA, MIP, MMACHC, MPI, MSC, MSN, MSTN, MTM1, MTOR, MYC, MYD88, NHLRC1, NOTO, NR4A1, OMD, OTC, PEX6, PFKM, PGM1, PHKA1, PHKA2, PHKB, PIK3CA, PIK3R4,
PIP, POLE, PPARGC1A, PPL, PRKAA1, PRKAG2, PRKCE, PRKCQ, PTK2, PTS, PYGB, PYGL, PYGM, RBCK1, REN, RYR1, RYR2, RYR3, SCD, SFN, SHBG, SLA, SLC16A4, SLC22A5, SLC25A13,
SLC2A1, SLC2A2, SLC2A3, SLC2A4, SLC37A4, SMPD1, SOX2, SREBF1, SRI, SST, SSTR2, STAM, TERT, TFEB, TG, TGM5, TOX, TRIO, UBC, UGT1A1, UST, VWF, XDH

Gene list: Glycogen storage disease 8
